Compound: PD230494
Species: Homo sapiens
Database: Probes & Drugs

Targets (5):
- KDM4E (lysine demethylase 4E): biochemical pActivity 5.35
- RORC (RAR related orphan receptor C): biochemical pActivity 5.22
- MAPK1 (mitogen-activated protein kinase 1): biochemical pActivity 4.9
- FFP: biochemical pActivity 4.05
- LMNA (lamin A/C): biochemical pActivity 6.45
